microRNA set: Cdk4
Species: Rattus norvegicus
Database: miEAA, miRTarBase mature

microRNAs (1):
- rno-miR-338-3p
